# SRF (serum response factor)

Organism: Homo sapiens
Source: ChEA3 tissue library, circulatory
Content: genes co-expressed with the factor in samples of this tissue

Co-expressed genes (300):
RUSC2, KCTD11, NPAS4, BCL9L, TGFB1I1, PACS1, SH3BP1, SYDE1, MAPRE3, PDLIM7, WNK4, CACNG7, BET1L, GLI2, NTF4, GMPPA, TEAD3, ARHGAP1, CGB7, TAGLN, ATG13, FBXL22, TESK1, ARFGAP1, RUSF1,
COL16A1, CTIF, GRIN2D, SORBS3, LANCL2, CREB3L1, ASPHD1, RPS9P1, ASCC2, AVEN, TADA3, NDST1, PYCR1, FHL3, TBC1D20, POFUT2, STBD1, PCED1B, TFE3, BRSK1, SRPRA, TPM2, CHAC1, POLR3H, DACT1,
LOXL1, SLC39A7, NXPH4, AMPD2, PRAF2, ITM2C, EFEMP2, MRTFA, PIK3R2, YARS1, PMM1, GLIS2, MORN4, MYL9, SIRPA, CNTNAP1, ZFAND3, CNN1, TMEM214, CCDC9, TBC1D10A, RP11-29H23.5, SSH3, ORMDL3, MLF2,
ERCC2, PDLIM2, PLPPR2, TNFRSF12A, SSC5D, AGPAT1, EMD, NCDN, LDOC1, RFTN1, ADGRB2, FKBP10, GBF1, GALNT10, CERCAM, SIDT2, DNAAF8, RTL8C, ACOT2, SHB, PI4K2A, PCBP4, SELENOM, C11orf24, UBE2Z,
MACROH2A2, ASIC1, TM6SF2, ALG3, ACTN1, TRAF3, ADM2, ZDHHC9, AC241585.1, ZC3H12A, NRSN2, EPS8L2, GARS1, TMED9, IQSEC2, AZIN2, RNF185, SCARF2, ZNF469, SMG6, VANGL2, SLC38A12, PPDPF, MAGED1, ZNF703,
SRM, CNOT12, PCDHGB5, METAP1, JOSD2, DERL1, CAPZB, PARVA, TRIM62, MANBAL, MFAP3L, FAM168A, ABL1, SEC61A1, CCN1, TUFT1, MAGEE1, PIP5K1A, PCK2, UROS, LRRC42, SSH1, AFAP1, RTN2, PHLDA3,
BCL9, SCYL1, C17orf107, TPM1, KSR1, PPP2R5B, GDI1, SNAI1, DOK4, TXNDC11, FZD2, CMTM4, AC004967.7, CIMAP1C, CDKN2A, ATXN10, ALDH1B1, DVL3, SLC7A5, NCKIPSD, TFG, SDC3, B4GALT2, MAPK7, RAB34,
CDK20, ZP1, EMILIN1, SLC35C1, MYDGF, MICAL2, GYS1, STYXL1, LASP1, SYVN1, NECAB2, TMEM198, USB1, RCN3, COL1A1, RRAS, KCTD5, SEC24D, CUEDC1, PLXNB2, FXR2, USP35, FGFRL1, AKT1S1, ZER1,
SPRYD3, GPR176, KCTD21, POLD4, FAM86EP, GNA12, SH3PXD2A, SIPA1L1, CILP2, KDELR1, GALNT2, BMP1, DLG5, SEC14L2, MAFK, FOXD1, ATP6V1B1, MYADM, YBEY, GGT7, P4HB, MAP7D1, VDR, AMOTL2, SLC1A5,
SERPINH1, TATDN2, INHBE, EEFSEC, RP11-48O20.5, APLP1, LGALS3BP, RP11-403I13.10, TIMP2, UBALD1, ARHGEF40, RNASE7, DRP2, LHPP, GLI1, ALDOA, SMARCD3, TSHZ3, TGFBI, GORASP2, MGAT1, NPAS2, MSRB1, STC2, VPS25,
ZNF668, AMIGO2, ARF4, FGF11, C1orf122, OR7E7P, ACTBL2, SMURF1, ALDH1L2, RAB32, ERBB2, TBC1D25, SLC35B2, SIM2, NACC2, SEC16A, PPARD, LMF2, SHISA4, QSOX2, OTUD5, NFKB2, GARIN1B, LARP6, KRT81,
RRAGA, VAX2, RTL8A, MSC, ZFHX4, ADAMTS12, BDNF, SLC4A2, YIF1B, ADCY7, PITPNM1, CDKN2B, ILRUN, CYB5R3, MAEA, ASB1, RNF187, ASNS, PRKCD, ZNF239, ARNT2, ENC1, SCAF1, SHBG, GSDME
